Organism: Xenopus laevis
Source: Alliance of Genome Resources disease annotations
Evidence codes: IEA electronic annotation

Associated genes (2):
- pts.L (6-pyruvoyltetrahydropterin synthase L homeolog): implicated via orthology, IEA based on PTS (Hsa)
- pts.S (6-pyruvoyltetrahydropterin synthase S homeolog): implicated via orthology, IEA based on PTS (Hsa)

Disease: BH4-deficient hyperphenylalaninemia A
A tetrahydrobiopterin (BH4)-deficient hyperphenylalaninemia that is characterized by hyperphenylalaninemia, depletion of the neurotransmitters dopamine and serotonin, and progressive cognitive and motor deficits that has material basis in autosomal recessive inheritance of mutation in the gene encoding 6-pyruvoyl-tetrahydropterin synthase (PTS) on chromosome 11q23.1.
Identifier: DOID:0090106
Synonyms: 6-pyruvoyl-tetrahydrobiopterin synthase deficiency; 6-pyruvoyl-tetrahydropterin synthase deficiency; HPABH4A; Hyperphenylalaninemia, BH4-Deficient, Type A; Hyperphenylalaninemia due to 6-pyruvoyltetrahydropterin synthase deficiency; PTS Deficiency
Parent terms: is a autosomal recessive disease; is a tetrahydrobiopterin (BH4)-deficient hyperphenylalaninemia; is a phenylketonuria
